Organism: Bos taurus
Source: Gene Ontology annotations
Aspect: biological process
Evidence codes: IEA electronic annotation; IMP mutant phenotype

Genes annotated directly (4):
- HMOX2 (heme oxygenase 2): involved in, IEA
- HMOX1 (heme oxygenase 1): involved in, IMP PMID:26510767; IEA
- ARK2N (arkadia (RNF111) N-terminal like PKA signaling regulator 2N): involved in, IEA
- CSNK2B (casein kinase 2 beta): involved in, IEA

Further genes annotated to more specific terms (1):
- TRIM15 (tripartite motif containing 15)

GO term: negative regulation of viral life cycle
Any process that stops, prevents or reduces the frequency, rate or extent of viral life cycle.
Identifier: GO:1903901
Synonyms: down regulation of viral life cycle; down-regulation of viral life cycle; downregulation of viral life cycle
Parent terms: is a negative regulation of viral process; is a regulation of viral life cycle
Regulates: negatively regulates viral life cycle
Child terms with annotated genes: negative regulation of intracellular transport of viral material (1)
